GO term: gamma-tubulin binding
Species: Aspergillus nidulans FGSC A4
Database: Gene Ontology annotations
Description: Binding to the microtubule constituent protein gamma-tubulin.
Identifier: GO:0043015
Synonyms: gamma tubulin binding
Parent terms: is a tubulin binding
Aspect: molecular function
Evidence codes: IBA biological aspect of ancestor; IDA direct assay; IEA electronic annotation

Genes annotated directly (5):
- ANIA_01005 (protein gcpF): enables, IDA PMID:19861490; IBA; IEA
- ANIA_02176 (protein gcpD): enables, IDA PMID:19861490; IBA; IEA
- ANIA_04867 (protein gcpC): enables, IBA; IEA
- ANIA_05873 (protein gcpB): enables, IDA PMID:19861490; IBA; IEA
- ANIA_08120 (protein gcpE): enables, IDA PMID:19861490; IBA; IEA
